# blood vessel endothelial cell proliferation involved in sprouting angiogenesis

Organism: Gallus gallus
Source: Gene Ontology annotations
Aspect: biological process
Evidence codes: IEA electronic annotation

The multiplication or reproduction of blood vessel endothelial cells, resulting in the expansion of a cell population contributing to sprouting angiogenesis.

Genes annotated directly (2):
- BMP4 (bone morphogenetic protein 4): involved in, IEA
- ITGB1BP1 (integrin subunit beta 1 binding protein 1): involved in, IEA

Identifier: GO:0002043
Parent terms: is a endothelial cell proliferation; part of sprouting angiogenesis
